# prostaglandin F synthase activity

Organism: Homo sapiens
Source: Gene Ontology annotations
Aspect: molecular function
Evidence codes: EXP inferred from experiment; IBA biological aspect of ancestor; IEA electronic annotation; ISS sequence or structural similarity

Catalysis of the reaction: NADP+ + prostaglandin F2alpha = H+ + NADPH + prostaglandin D2.

Genes annotated directly (2):
- PRXL2B (peroxiredoxin like 2B): enables, IBA; IEA; ISS PMID:18006499
- AKR1C3 (aldo-keto reductase family 1 member C3): enables, EXP PMID:10622721; EXP PMID:11165022; EXP PMID:7650035; EXP PMID:9415401; 2 more

Identifier: GO:0047017
Parent terms: is a oxidoreductase activity, acting on the CH-OH group of donors, NAD or NADP as acceptor
